GO term: cell division
Species: Bos taurus
Database: Gene Ontology annotations
Description: The process resulting in division and partitioning of components of a cell to form more cells; may or may not be accompanied by the physical separation of a cell into distinct, individually membrane-bounded daughter cells.
Identifier: GO:0051301
Parent terms: is a cellular process
Child terms with annotated genes: cytokinesis (68); spermatogonial cell division (1); asymmetric cell division (3); stem cell division (5); forebrain ventricular zone progenitor cell division (2); embryonic cleavage (4); spermatocyte division (1); neuroblast division (5); symmetric cell division (1)
Aspect: biological process
Evidence codes: IBA biological aspect of ancestor; IEA electronic annotation; ISS sequence or structural similarity

Genes annotated directly (3):
- BIRC5 (baculoviral IAP repeat containing 5): involved in, ISS
- GNAI1 (G protein subunit alpha i1): involved in, IEA; ISS
- SSNA1 (SS nuclear autoantigen 1): involved in, ISS; IEA

Genes annotated directly: involved in, IEA (25):
A0A3Q1MUD5, ANAPC4, CDC25B, CDC6, CHMP1B, DSN1, GNAI2, IST1, KIF14, KLHL22, KNL1, LOC132343308, LZTS2, NCAPD3, NDC80, SEPTIN2, SKA1, SKA2, SPAG5, SPC24, SPECC1L, STAG1, STAG2, STAG3, VPS4A

Genes annotated directly: involved in, IBA (5):
SPART, CDC27, ANAPC7, CDC23, RGS14

Further genes annotated to more specific terms (81):
SEPTIN1, CUL7, LOC100126230, SEPTIN7, SPTBN1, SEPTIN3, EFHC1, DPPA3, RTKN, GOLGA2, PADI6, KLHDC8B, INSC, MYH9, SEPTIN5, MYH10, DIXDC1, ANK3, RHOA, SEPTIN12, CHMP4A, ECT2, TOPAZ1, CHMP4C, SEPTIN14,
RHOB, SEPTIN4, NUMB, CUL3, GNL3, SEPTIN10, SEPTIN6, MITD1, DCTN3, ARHGEF2, CHMP3, CFL1, KIF20A, CHMP5, ANXA11, CEP55, AURKB, RHOC, SPAST, VPS4B, POFUT3, INCENP, FUT9, SEPTIN11, NUMBL,
YTHDF2, PDCD6IP, SNX9, MTMR4, CHMP6, WASHC5, AKNA, MAP9, SHCBP1L, DCT, ZFYVE19, CNTROB, SAPCD2, NUSAP1, ZFYVE26, RACGAP1, SEPTIN8, KIF4A, ROCK2, UNC119, PLK1, RASA1, CIT, ALKBH4, LUZP1,
ARL3, ZFP36L2, SNX33, MTMR3, SPIRE2, ROCK1
